BC3C
Homo sapiens, Harmonizome dataset DepMap CRISPR Gene Dependency

Bladder Urothelial Carcinoma cell line (Cancer Dependency Map)

Link: https://depmap.org/portal/cell_line/ACH-000593
Set type: cell line
Association: gene-cell line associations by sensitivity of cell line to gene knockdown
Measurement: relative cell proliferation

Genes (271):
ENTPD2, MAPKBP1, PIF1, LAD1, FAM222A, ETAA1, KDM4A, ADCK5, SLC22A12, ADCY5, GPR25, FGF3, SRC, HTR6, AKT1, GPR176, MPP2, C5, ABI1, WDR93, ARAP3, SLC24A3, CAPN5, SPATA20, C2CD4B,
SLC1A5, FCN1, CRTAC1, CDCP2, TNNI1, SHISAL2A, HOPX, C15orf61, CELSR1, ALPL, DYNC1LI2, SLC22A7, ASAP1, TH, PDE6C, SNX4, KBTBD13, AP1M1, PGLYRP4, BHLHE40, SST, TP63, TECPR2, BSND, SLC25A47,
DMBX1, C1QB, APBB2, SSR4, COG5, WNT10B, SMIM24, TTBK1, ST6GALNAC6, CCDC77, SACK1D, NTMT1, SLC28A1, NFE2L2, VSX2, KLF17, HAL, DLX2, ZSWIM8, DOCK5, C1orf210, LDAF1, IL22RA1, GJD2, ZNF639,
CHRNB2, ELOVL1, SMPD3, MAGEB2, PTPN1, SCML4, DBH, MYMK, ANK2, SARDH, TMEM125, C2CD4D, C1QTNF1, EPHB1, IL3, TMUB2, LCN2, KLF10, FAP, RASL10B, SLC25A20, NPC1, PCSK9, CPNE9, PNPLA4,
CCDC183, CLDN19, KLF11, NGB, PTPRS, GCK, CCDC159, NAA40, GKN1, LRP2, MESD, AOC2, MATN1, SMPDL3B, CILP, RAB35, PLEKHO1, WFDC6, LITAF, USP2, GOLT1A, ALG5, LAG3, TOR4A, ZC3H10,
CFAP92, ARL8A, MASP2, PLA2G6, GFY, ARRDC2, ZNF517, PWWP3A, ANXA9, STT3A, MED25, NEK2, TGFBR2, FA2H, DOK1, ALG6, CYSRT1, AMACR, PIGU, NHSL1, SEMA4A, ALG8, CAMK2B, SSR2, ACOX3,
PODXL2, MPRIP, IFI6, PARN, NFASC, IL37, KCNA4, SPATS1, CALR3, TMEM266, WFDC8, POMT1, FNDC5, RETN, ZNF622, TAMALIN, SOX13, COL8A2, KRT14, C4orf17, RDH12, ELMO2, SEMA6C, TMPRSS12, ALDH4A1,
SPNS1, PPARGC1B, MAPKAP1, DOLPP1, GJB2, SP6, SLC34A3, DEFB136, GLT6D1, SLC22A11, SMIM5, TFCP2, MAEA, BEND6, ZNF707, PGAP2, PDE2A, SMTNL2, CYGB, OR10AD1, GANAB, CMIP, GNG7, TRAPPC6A, TMEM221,
TMEM179, PKHD1L1, ENTPD8, TRMT2A, SLAMF8, FIG4, RASL12, LDLRAD1, SPATA13, TNFAIP6, MCAM, TMEM161A, SH3BP1, ZC3H11D, PINLYP, ACKR5, UGP2, ZNF576, CAB39, BCAR1, PTP4A3, GPNMB, WDR59, C16orf89, LCE3E,
PLAUR, PI4KB, BMP10, OMP, ODR4, HTR1A, AMIGO1, ZFP36L1, PGLYRP1, SPR, NCKAP5L, KCNN1, HRH2, TEKTL1, C1QC, CILK1, BSN, ATAD1, FAM217A, TGFBR1, ABCC4, ARHGDIG, MGAT5B, RALGDS, IL36A,
VPS26A, CARD9, PLIN1, IL17B, STAC2, STPG3, NPFF, HS3ST6, EGFR, LRRC37A3, REV1, LY6H, LMOD2, PLCH1, SIPA1, RICTOR, ACOXL, OR5AP2, ARMH3, RABIF, M1AP
